polymeric cytoskeletal fiber
Escherichia coli K-12, Gene Ontology annotations

A component of the cytoskeleton consisting of a homo or heteropolymeric fiber constructed from an indeterminate number of protein subunits.

Identifier: GO:0099513
Parent terms: is a supramolecular fiber; part of cytoskeleton
Aspect: cellular component
Evidence codes: IDA direct assay

Genes annotated directly (1):
- mreB (dynamic cytoskeletal protein MreB): located in, IDA PMID:23235161
